Organism: Mus musculus
Source: Mouse Genome Informatics, Mammalian Phenotype annotations of single-gene genotypes

Genes whose perturbation gives this phenotype (1):
- Atp7a (ATPase, copper transporting, alpha polypeptide): Atp7a<Mo-vbr>/Y PMID:9342151

Phenotype: decreased creatine kinase activity
reduced ability of to catalyze the reaction: ATP + creatine = N-phosphocreatine + ADP + 2 H(+).
Identifier: MP:0020308
Synonyms: decreased adenosine triphosphate-creatine transphosphorylase activity; decreased ATP:creatine N-phosphotransferase activity; decreased ATP:creatine phosphotransferase activity; decreased BB-CK actvity; decreased CK actvity; decreased CK-BB actvity
Parent terms: is a abnormal creatine kinase activity
